Set: Activation of IRF3/IRF7 mediated by TBK1/IKK epsilon
Species: Homo sapiens
Database: Harmonizome dataset Reactome Pathways
Link: http://www.reactome.org/PathwayBrowser/#/R-HSA-936964
Set type: pathway
Association: protein-pathway associations from curated pathways
Measurement: association by literature curation

Genes (18):
TICAM2, UBA52, PTPN11, TANK, TBK1, RPS27A, CD14, TLR4, IRF3, SARM1, IRF7, TLR3, TICAM1, UBB, LY96, TRAF3, IKBKE, UBC
